# MP:0000929 open neural tube

Organism: Mus musculus
Source: Enrichr library MGI Mammalian Phenotype 2017
Set type: genes associated with a phenotype

Genes (137):
- Abi1 (abl interactor 1)
- Ago2 (argonaute RISC catalytic subunit 2)
- Alx3 (aristaless-like homeobox 3)
- Apaf1 (apoptotic peptidase activating factor 1)
- Arid1a (AT-rich interaction domain 1A)
- Atp2c1 (ATPase, Ca++-sequestering)
- Axin2 (axin 2)
- Bcl10 (B cell leukemia/lymphoma 10)
- Bmp2 (bone morphogenetic protein 2)
- Brca1 (breast cancer 1, early onset)
- Brca2 (breast cancer 2, early onset)
- Brd1 (bromodomain containing 1)
- Celsr1 (cadherin, EGF LAG seven-pass G-type receptor 1)
- Cfl1 (cofilin 1, non-muscle)
- Cited2 (Cbp/p300-interacting transactivator, with Glu/Asp-rich carboxy-terminal domain, 2)
- Coq7 (demethyl-Q 7)
- Crb2 (crumbs family member 2)
- Crebbp (CREB binding protein)
- Csk (c-src tyrosine kinase)
- Cyfip1 (cytoplasmic FMR1 interacting protein 1)
- Cyp26a1 (cytochrome P450, family 26, subfamily a, polypeptide 1)
- Ddx11 (DEAD/H box helicase 11)
- Deaf1 (DEAF1, transcription factor)
- Dlc1 (deleted in liver cancer 1)
- Dlx5 (distal-less homeobox 5)
- Dlx6 (distal-less homeobox 6)
- Dnmt1 (DNA methyltransferase 1)
- Dnmt3b (DNA methyltransferase 3B)
- Dnmt3l (DNA methyltransferase 3-like)
- Dvl2 (dishevelled segment polarity protein 2)
- Dync2li1 (dynein cytoplasmic 2 light intermediate chain 1)
- Ehmt1 (euchromatic histone methyltransferase 1)
- Ehmt2 (euchromatic histone lysine N-methyltransferase 2)
- Emg1 (EMG1 N1-specific pseudouridine methyltransferase)
- Enpp2 (ectonucleotide pyrophosphatase/phosphodiesterase 2)
- Ep300 (E1A binding protein p300)
- Erf (Ets2 repressor factor)
- Fbxl5 (F-box and leucine-rich repeat protein 5)
- Fbxw7 (F-box and WD-40 domain protein 7)
- Fen1 (flap structure specific endonuclease 1)
- Fgf8 (fibroblast growth factor 8)
- Fkbp1a (FK506 binding protein 1a)
- Foxb1 (forkhead box B1)
- Frem2 (Fras1 related extracellular matrix protein 2)
- Gldc (glycine decarboxylase)
- Glrx3 (glutaredoxin 3)
- Grhl2 (grainyhead like transcription factor 2)
- Grhl3 (grainyhead like transcription factor 3)
- Grip1 (glutamate receptor interacting protein 1)
- Hgs (HGF-regulated tyrosine kinase substrate)
- Hif1a (hypoxia inducible factor 1, alpha subunit)
- Hira (histone cell cycle regulator)
- Ift122 (intraflagellar transport 122)
- Ift172 (intraflagellar transport 172)
- Ift38 (intraflagellar transport 38)
- Ift57 (intraflagellar transport 57)
- Ift88 (intraflagellar transport 88)
- Ipmk (inositol polyphosphate multikinase)
- Itgb1 (integrin beta 1 (fibronectin receptor beta))
- Kat2a (K(lysine) acetyltransferase 2A)
- Kdm2b (lysine (K)-specific demethylase 2B)
- Kdm6a (lysine (K)-specific demethylase 6A)
- Kdm8 (lysine (K)-specific demethylase 8)
- Kif3b (kinesin family member 3B)
- Kmt2b (lysine (K)-specific methyltransferase 2B)
- Larp7 (La ribonucleoprotein 7, transcriptional regulator)
- Lemd2 (LEM domain containing 2)
- Lias (lipoic acid synthetase)
- Lmo4 (LIM domain only 4)
- Map3k7 (mitogen-activated protein kinase kinase kinase 7)
- Marcks (myristoylated alanine rich protein kinase C substrate)
- Mbd4 (methyl-CpG binding domain protein 4)
- Med24 (mediator complex subunit 24)
- Med31 (mediator complex subunit 31)
- Mthfd1 (methylenetetrahydrofolate dehydrogenase (NADP+ dependent), methenyltetrahydrofolate cyclohydrolase, formyltetrahydrofolate synthase)
- Mthfd1l (methylenetetrahydrofolate dehydrogenase (NADP+ dependent) 1-like)
- Nckap1 (NCK-associated protein 1)
- Nog (noggin)
- Myc (Myc proto-oncogene, bHLH transcription factor)
- Numb (NUMB endocytic adaptor protein)
- Otx2 (orthodenticle homeobox 2)
- Ovol2 (ovo like zinc finger 2)
- Pak2 (p21 (RAC1) activated kinase 2)
- Palld (palladin, cytoskeletal associated protein)
- Pax3 (paired box 3)
- Pdgfra (platelet derived growth factor receptor, alpha polypeptide)
- Phactr4 (phosphatase and actin regulator 4)
- Plpp3 (phospholipid phosphatase 3)
- Plxnb2 (plexin B2)
- Ptch1 (patched 1)
- Pten (phosphatase and tensin homolog)
- Ptpn11 (protein tyrosine phosphatase, non-receptor type 11)
- Qki (quaking, KH domain containing RNA binding)
- Rab23 (RAB23, member RAS oncogene family)
- Rad9b (RAD9 checkpoint clamp component B)
- Rbm12 (RNA binding motif protein 12)
- Rere (arginine glutamic acid dipeptide (RE) repeats)
- Sall2 (spalt like transcription factor 2)
- Sall4 (spalt like transcription factor 4)
- Scrib (scribbled planar cell polarity)
- Sec23a (SEC23 homolog A, COPII coat complex component)
- Sec24b (SEC24 homolog B, COPII coat complex component)
- Setd2 (SET domain containing 2)
- Shb (src homology 2 domain-containing transforming protein B)
- Shroom3 (shroom family member 3)
- Ski (ski proto-oncogene)
- Slc25a19 (solute carrier family 25 (mitochondrial thiamine pyrophosphate carrier), member 19)
- Snx13 (sorting nexin 13)
- Srd5a3 (steroid 5 alpha-reductase 3)
- Ss18 (SS18, subunit of BAF chromatin remodeling complex)
- Sufu (SUFU negative regulator of hedgehog signaling)
- Supt20 (SPT20 SAGA complex component)
- T (brachyury, T-box transcription factor T)
- Tcof1 (treacle ribosome biogenesis factor 1)
- Tctn2 (tectonic family member 2)
- Tenm4 (teneurin transmembrane protein 4)
- Terc (telomerase RNA component)
- Tfap2a (transcription factor AP-2, alpha)
- Tfb1m (transcription factor B1, mitochondrial)
- Tgfb1 (transforming growth factor, beta 1)
- Tmed2 (transmembrane p24 trafficking protein 2)
- Trim28 (tripartite motif-containing 28)
- Tsc1 (TSC complex subunit 1)
- Tsc2 (TSC complex subunit 2)
- Tulp3 (TUB like protein 3)
- Twist1 (twist basic helix-loop-helix transcription factor 1)
- Usp9x (ubiquitin specific peptidase 9, X chromosome)
- Vangl2 (VANGL planar cell polarity 2)
- Xist (inactive X specific transcripts)
- Zeb1 (zinc finger E-box binding homeobox 1)
- Zeb2 (zinc finger E-box binding homeobox 2)
- Zfp148 (zinc finger protein 148)
- Zfp36l1 (zinc finger protein 36, C3H type-like 1)
- Zfp568 (zinc finger protein 568)
- Zic3 (zinc finger protein of the cerebellum 3)
- Zic5 (zinc finger protein of the cerebellum 5)
- Sp2 (Sp2 transcription factor)
